GAS2L2 (Homo sapiens): relations recorded in MSigDB transcription factor motif sets

GAS2L2 has its expression controlled by FOXA1; KAT2B; TEAD1.